negative regulation of signal transduction
Caenorhabditis elegans, Gene Ontology annotations

Any process that stops, prevents, or reduces the frequency, rate or extent of signal transduction.

Identifier: GO:0009968
Synonyms: down regulation of signal transduction; down-regulation of signal transduction; downregulation of signal transduction
Parent terms: is a regulation of signal transduction; is a negative regulation of cell communication; is a negative regulation of signaling; is a negative regulation of response to stimulus
Regulates: negatively regulates signal transduction
Child terms with annotated genes: negative regulation of receptor guanylyl cyclase signaling pathway (8); negative adaptation of signaling pathway (4); negative regulation of Wnt signaling pathway (18); negative regulation of toll-like receptor signaling pathway (1); negative regulation of fibroblast growth factor receptor signaling pathway (2); negative regulation of G protein-coupled receptor signaling pathway (16); negative regulation of Notch signaling pathway (9); negative regulation of smoothened signaling pathway (3); negative regulation of insulin receptor signaling pathway (4); negative regulation of transmembrane receptor protein serine/threonine kinase signaling pathway (9); negative regulation of ERBB signaling pathway (9); negative regulation of intracellular signal transduction (69); negative regulation of netrin-activated signaling pathway (1); negative regulation of receptor signaling pathway via STAT (1); negative regulation of apoptotic signaling pathway (15)
Aspect: biological process
Evidence codes: IEA electronic annotation; IMP mutant phenotype

Genes annotated directly (2):
- hecd-1 (E3 ubiquitin-protein ligase;E3 ubiquitin-protein ligase hecd-1): involved in, IEA
- lin-52 (Protein lin-52): involved in, IMP PMID:12750327

Further genes annotated to more specific terms (147):
gei-4 nprl-3 C05G5.5 rga-8 puf-8 spv-1 tag-120 kin-19 uri-1 sma-9 rgs-9 rgs-2 ttx-3 gap-3 che-3 dpy-22 pde-5 rgs-7 rgs-4 chd-3 aak-1 arr-1 magu-4 gap-2 ptc-3
F54B3.1 knl-1 sao-1 cul-1 adah-1 tln-1 lrk-1 sel-1 tct-1 cst-2 frk-1 sorf-1 tir-1 grk-2 lin-15B pvf-1 ula-1 sel-2 skr-1 rgs-8.1 farl-11 grk-1 gei-17 hpl-2 sli-1
frm-10 rgs-3 rgs-6 sek-1 Y42H9AR.2 ark-1 dpl-1 ins-18 gale-1 pde-3 aak-2 W09H1.1 pde-4 pry-1 ned-8 paa-1 slmp-1 sra-13 odr-7 Y92H12A.2 C44B11.1 ipp-5 riok-1 djr-1.2 nck-1
hda-1 sesn-1 C02B10.3 rgs-8.2 sel-10 clr-1 pmk-1 polh-1 rgs-1 ptc-1 smk-1 rfl-1 rbx-1 pat-2 let-92 gskl-1 unc-4 plr-1 hpl-1 pde-6 lon-2 ubc-12 axl-1 rgs-10 lip-1
cng-1 kbrl-1 rgs-11 bra-1 spg-20 lst-2 tax-2 pptr-1 C44H4.6 djr-1.1 gap-1 lon-1 cst-1 sul-1 pat-3 sft-4 egl-4 tap-1 Y77E11A.12 daf-4 prmt-5 unc-37 efl-1 tax-4 vhp-1
nprl-2 K07B1.7 vav-1 apr-1 lin-12 pde-2 abl-1 crml-1 nphp-4 xbx-6 gsk-3 daf-5 stam-1 pde-1 eel-1 otub-4 skr-7 fsn-1 ppm-1.A rpm-1 atx-3 pdi-6
